Organism: Saccharomyces cerevisiae S288C
Source: Alliance of Genome Resources disease annotations
Evidence codes: IEA electronic annotation

Associated genes (1):
- SPE1 (ornithine decarboxylase SPE1): implicated via orthology, IEA based on Odc1 (Mmu)

Disease: atrichia with papular lesions
An alopecia characterized by irreversible hair loss during the neonatal period on all hear-bearing areas of the body followed by development of papular lesions all over the body that has material basis in mutations in the HR gene on chromosome 8p21.3.
Identifier: DOID:0060689
Synonyms: APL; papular atrichia
Parent terms: is a autosomal recessive disease; is a vesiculobullous skin disease; is a alopecia
